Organism: Homo sapiens
Source: Probes & Drugs

Targets (11):
- F10 (coagulation factor X): biochemical pActivity 4.72
- F2 (coagulation factor II, thrombin): biochemical pActivity 4.22
- F7 (coagulation factor VII): biochemical pActivity 5.77
- HPN (hepsin): biochemical pActivity 5.58
- KLKB1 (kallikrein B1): biochemical pActivity 6.1
- PLAT (plasminogen activator, tissue type): biochemical pActivity 6.01
- PLAU (plasminogen activator, urokinase): biochemical pActivity 8.05
- PLG (plasminogen): biochemical pActivity 6.96
- PRSS1 (serine protease 1): biochemical pActivity 6.64
- PRSS2 (serine protease 2): biochemical pActivity 6.64
- PRSS3 (serine protease 3): biochemical pActivity 6.64

Compound: PD041372
